Organism: Homo sapiens
Source: miEAA, GO Annotations indirect mature

microRNAs (401):
hsa-miR-4745-5p, hsa-miR-6727-3p, hsa-miR-6833-5p, hsa-miR-8066, hsa-miR-6854-5p, hsa-miR-3156-3p, hsa-miR-597-3p, hsa-miR-3934-5p, hsa-miR-15b-5p, hsa-miR-92a-3p, hsa-miR-4657, hsa-miR-6832-5p, hsa-miR-6813-3p, hsa-miR-6882-3p, hsa-miR-3920, hsa-miR-18a-3p, hsa-miR-517-5p, hsa-miR-6894-5p, hsa-miR-761, hsa-miR-4760-5p, hsa-miR-3130-5p, hsa-miR-5089-5p, hsa-miR-6515-5p, hsa-miR-6513-3p, hsa-miR-4525,
hsa-miR-3170, hsa-miR-885-3p, hsa-miR-3190-3p, hsa-miR-335-5p, hsa-miR-6748-3p, hsa-miR-215-3p, hsa-miR-17-5p, hsa-miR-3192-5p, hsa-miR-1307-3p, hsa-miR-4659a-3p, hsa-miR-134-3p, hsa-miR-135b-5p, hsa-miR-193b-3p, hsa-miR-20b-5p, hsa-miR-4282, hsa-miR-4661-5p, hsa-miR-455-5p, hsa-miR-296-3p, hsa-miR-6868-3p, hsa-miR-6825-5p, hsa-miR-4646-5p, hsa-miR-6875-3p, hsa-miR-30d-5p, hsa-miR-548av-5p, hsa-miR-520a-3p,
hsa-miR-1912-3p, hsa-miR-4786-3p, hsa-miR-215-5p, hsa-miR-6504-3p, hsa-miR-6862-5p, hsa-miR-6790-3p, hsa-miR-7-5p, hsa-let-7a-5p, hsa-miR-769-5p, hsa-miR-4722-3p, hsa-miR-346, hsa-miR-3934-3p, hsa-miR-4723-5p, hsa-miR-34a-5p, hsa-miR-383-3p, hsa-miR-548aw, hsa-miR-92b-3p, hsa-miR-3925-3p, hsa-miR-4458, hsa-let-7e-5p, hsa-miR-26b-5p, hsa-miR-520h, hsa-miR-5708, hsa-miR-195-5p, hsa-miR-2053,
hsa-miR-5583-3p, hsa-miR-4651, hsa-miR-4634, hsa-miR-3619-5p, hsa-miR-373-3p, hsa-miR-4645-3p, hsa-miR-6511b-5p, hsa-miR-6506-5p, hsa-miR-5695, hsa-miR-6743-5p, hsa-miR-219b-3p, hsa-miR-3667-3p, hsa-miR-5681b, hsa-miR-16-5p, hsa-miR-6890-5p, hsa-miR-1-3p, hsa-miR-4288, hsa-miR-4756-3p, hsa-miR-299-5p, hsa-miR-130b-5p, hsa-miR-520b-3p, hsa-miR-6821-3p, hsa-miR-8085, hsa-miR-6843-3p, hsa-miR-4786-5p,
hsa-miR-877-3p, hsa-miR-2113, hsa-miR-3926, hsa-miR-4794, hsa-miR-744-5p, hsa-miR-2115-5p, hsa-miR-532-3p, hsa-miR-19b-3p, hsa-miR-5197-5p, hsa-miR-202-3p, hsa-miR-619-5p, hsa-miR-519d-3p, hsa-miR-664a-5p, hsa-miR-421, hsa-miR-8054, hsa-let-7f-5p, hsa-miR-484, hsa-miR-3179, hsa-miR-4482-5p, hsa-miR-3662, hsa-miR-3157-5p, hsa-miR-2392, hsa-miR-1277-5p, hsa-let-7c-5p, hsa-miR-324-5p,
hsa-miR-3652, hsa-miR-4676-5p, hsa-miR-1224-3p, hsa-miR-4790-5p, hsa-miR-219a-1-3p, hsa-miR-4265, hsa-miR-6512-3p, hsa-let-7d-5p, hsa-miR-194-3p, hsa-miR-302b-3p, hsa-miR-3185, hsa-miR-5589-5p, hsa-miR-4296, hsa-miR-122-5p, hsa-miR-143-5p, hsa-miR-3928-5p, hsa-miR-145-3p, hsa-miR-1304-5p, hsa-miR-4447, hsa-miR-4672, hsa-miR-5698, hsa-miR-1827, hsa-miR-378a-5p, hsa-miR-520c-3p, hsa-miR-575,
hsa-miR-520d-3p, hsa-miR-596, hsa-miR-548l, hsa-miR-6879-3p, hsa-miR-124-5p, hsa-miR-766-3p, hsa-miR-544b, hsa-miR-219a-2-3p, hsa-let-7g-5p, hsa-miR-5197-3p, hsa-miR-27b-5p, hsa-miR-214-3p, hsa-miR-142-3p, hsa-miR-3145-3p, hsa-miR-4638-5p, hsa-miR-513b-3p, hsa-miR-4421, hsa-miR-4762-3p, hsa-miR-676-5p, hsa-miR-7159-5p, hsa-miR-379-5p, hsa-miR-4688, hsa-miR-4769-5p, hsa-miR-4500, hsa-miR-6499-3p,
hsa-miR-6720-5p, hsa-miR-96-5p, hsa-miR-4739, hsa-miR-4678, hsa-miR-3135b, hsa-miR-186-3p, hsa-miR-4470, hsa-miR-3945, hsa-miR-500b-3p, hsa-miR-608, hsa-miR-127-5p, hsa-miR-6734-3p, hsa-miR-30e-5p, hsa-miR-6741-3p, hsa-miR-5683, hsa-miR-222-3p, hsa-miR-765, hsa-miR-1237-3p, hsa-miR-1273c, hsa-miR-103a-3p, hsa-miR-520g-3p, hsa-miR-153-3p, hsa-miR-1468-3p, hsa-miR-30a-5p, hsa-miR-922,
hsa-miR-192-5p, hsa-miR-107, hsa-miR-488-5p, hsa-miR-6855-5p, hsa-miR-132-3p, hsa-miR-4793-3p, hsa-miR-3184-5p, hsa-miR-548x-5p, hsa-miR-4659b-3p, hsa-miR-548k, hsa-miR-5010-5p, hsa-miR-155-5p, hsa-miR-1231, hsa-miR-548f-5p, hsa-miR-203a-3p, hsa-miR-6811-5p, hsa-miR-4709-3p, hsa-miR-3065-5p, hsa-miR-5192, hsa-miR-3670, hsa-miR-5694, hsa-miR-218-5p, hsa-miR-1276, hsa-miR-8062, hsa-miR-7855-5p,
hsa-miR-615-3p, hsa-miR-1295b-5p, hsa-miR-32-5p, hsa-miR-4252, hsa-miR-7151-3p, hsa-miR-4731-5p, hsa-miR-4693-3p, hsa-let-7b-5p, hsa-miR-1321, hsa-miR-106b-5p, hsa-miR-4645-5p, hsa-miR-3190-5p, hsa-miR-4279, hsa-miR-889-3p, hsa-miR-3162-5p, hsa-miR-6864-3p, hsa-miR-6885-3p, hsa-miR-520e-3p, hsa-miR-3976, hsa-miR-4481, hsa-miR-30b-5p, hsa-miR-3672, hsa-miR-6831-5p, hsa-miR-6716-5p, hsa-miR-4756-5p,
hsa-miR-625-5p, hsa-miR-486-3p, hsa-miR-4448, hsa-miR-6773-3p, hsa-miR-6505-5p, hsa-miR-3192-3p, hsa-miR-449a, hsa-miR-3152-3p, hsa-miR-29a-3p, hsa-miR-548aj-5p, hsa-miR-6782-5p, hsa-miR-764, hsa-miR-8061, hsa-miR-759, hsa-miR-1294, hsa-miR-363-3p, hsa-miR-4778-3p, hsa-miR-10b-3p, hsa-miR-6749-3p, hsa-miR-6881-3p, hsa-miR-4324, hsa-miR-376a-5p, hsa-miR-5591-3p, hsa-miR-526b-3p, hsa-miR-7111-5p,
hsa-miR-449b-5p, hsa-miR-4314, hsa-miR-942-5p, hsa-miR-212-5p, hsa-miR-93-5p, hsa-miR-6747-3p, hsa-miR-3663-5p, hsa-miR-204-3p, hsa-miR-766-5p, hsa-miR-4430, hsa-miR-505-3p, hsa-miR-4472, hsa-miR-372-3p, hsa-miR-4650-3p, hsa-miR-302c-3p, hsa-miR-6870-5p, hsa-miR-4654, hsa-miR-1914-5p, hsa-miR-7106-5p, hsa-miR-135a-5p, hsa-miR-4268, hsa-miR-519e-5p, hsa-miR-4733-5p, hsa-miR-4451, hsa-miR-3605-5p,
hsa-miR-30c-5p, hsa-miR-576-3p, hsa-miR-98-5p, hsa-miR-122b-5p, hsa-miR-6760-5p, hsa-miR-4311, hsa-miR-221-3p, hsa-miR-149-5p, hsa-miR-34c-5p, hsa-miR-21-5p, hsa-miR-4710, hsa-miR-106a-5p, hsa-miR-4491, hsa-miR-640, hsa-miR-186-5p, hsa-miR-1200, hsa-miR-665, hsa-miR-4301, hsa-miR-27a-5p, hsa-miR-193b-5p, hsa-miR-6780a-3p, hsa-miR-5699-3p, hsa-miR-19a-3p, hsa-miR-129-5p, hsa-miR-3163,
hsa-miR-3529-5p, hsa-miR-331-5p, hsa-let-7i-5p, hsa-miR-4291, hsa-miR-508-5p, hsa-miR-548s, hsa-miR-6736-3p, hsa-miR-6768-3p, hsa-miR-7111-3p, hsa-miR-1324, hsa-miR-3613-3p, hsa-miR-515-5p, hsa-miR-1279, hsa-miR-24-3p, hsa-miR-519d-5p, hsa-miR-4642, hsa-miR-1275, hsa-miR-504-3p, hsa-miR-3145-5p, hsa-miR-4694-3p, hsa-miR-6765-5p, hsa-miR-6731-5p, hsa-miR-8069, hsa-miR-2909, hsa-miR-6768-5p,
hsa-miR-6772-3p, hsa-miR-4255, hsa-miR-29a-5p, hsa-miR-367-3p, hsa-miR-548g-5p, hsa-miR-569, hsa-miR-4519, hsa-miR-4443, hsa-miR-4322, hsa-miR-423-5p, hsa-miR-302d-3p, hsa-miR-4753-5p, hsa-miR-3936, hsa-miR-3615, hsa-miR-302a-3p, hsa-miR-6849-3p, hsa-miR-8055, hsa-miR-302e, hsa-miR-1301-3p, hsa-miR-20a-5p, hsa-miR-5010-3p, hsa-miR-1976, hsa-miR-7703, hsa-miR-4665-5p, hsa-miR-124-3p,
hsa-miR-512-3p, hsa-miR-7154-3p, hsa-miR-125a-3p, hsa-miR-1296-3p, hsa-miR-501-5p, hsa-miR-150-5p, hsa-miR-3120-5p, hsa-miR-583, hsa-miR-3166, hsa-miR-6848-3p, hsa-miR-500a-3p, hsa-miR-6787-3p, hsa-miR-1251-5p, hsa-miR-136-5p, hsa-miR-340-5p, hsa-miR-3927-3p, hsa-miR-25-3p, hsa-miR-6780b-3p, hsa-miR-4673, hsa-miR-6804-5p, hsa-miR-3154, hsa-miR-4253, hsa-miR-183-5p, hsa-miR-15a-5p, hsa-miR-6806-3p,
hsa-miR-632

microRNA set: DNA-directed DNA polymerase activity (GO:0003887)
